Organism: Danio rerio
Source: FishEnrichr library GO Biological Process 2018
Set type: genes annotated to a Gene Ontology biological process

Genes (12):
- LOC571865
- nfat5a (nuclear factor of activated T cells 5a)
- nfat5b (nuclear factor of activated T cells 5b)
- nfatc1 (nuclear factor of activated T cells 1)
- nfatc2a (nuclear factor of activated T cells 2a)
- nfatc3a (nuclear factor of activated T cells 3a)
- nfatc3b (nuclear factor of activated T cells 3b)
- nfatc4 (nuclear factor of activated T cells 4)
- ppp3ca (protein phosphatase 3, catalytic subunit, alpha isozyme)
- ppp3cb (protein phosphatase 3, catalytic subunit, beta isozyme)
- ppp3cca (protein phosphatase 3, catalytic subunit, gamma isozyme, a)
- ppp3ccb (protein phosphatase 3, catalytic subunit, gamma isozyme, b)

Gene set: calcineurin-mediated signaling (GO:0097720)
